CP4-44 iModulon
Escherichia coli K-12 MG1655, iModulonDB, dataset precise1k

Function: CP4-44 prophage expression variation
Category: Uncharacterized
Method: independent component analysis of an RNA expression compendium
Expression variance explained: 0.14%

Member genes:
- flu (b2000): CP4-44 prophage; self recognizing antigen 43 (Ag43) autotransporter [Cell wall/membrane/envelope biogenesis]
- yeeR (b2001): CP4-44 prophage; inner membrane protein YeeR [Post-translational modification, protein turnover,and chaperones]
- yeeS (b2002): CP4-44 prophage; RadC-like JAB domain-containing protein YeeS [Amino acid transport and metabolism]
- yeeT (b2003): CP4-44 prophage; DUF987 domain-containing protein YeeT [Function unknown]
